Organism: Gallus gallus
Source: Gene Ontology annotations
Aspect: molecular function
Further genes annotated only to more specific terms: 1036
Evidence codes: IBA biological aspect of ancestor; IDA direct assay; IEA electronic annotation; IPI physical interaction; ISS sequence or structural similarity

Genes annotated directly (5):
- BTG1 (BTG anti-proliferation factor 1): enables, ISS
- PCNA (proliferating cell nuclear antigen): enables, IPI with TOP2A PMID:11453553; IEA
- PGR (progesterone receptor): enables, IPI with PPID PMID:7476967; IPI with PTGES3 PMID:8114727; IEA
- RPS19BP1 (ribosomal protein S19 binding protein 1): enables, IBA; IEA
- S100A6 (S100 calcium binding protein A6): enables, IDA PMID:8769109

Genes annotated directly: enables, IEA (204):
A0A8V0XAB0, A0A8V0Y811, A0A8V0YDX3, A0A8V0Z562, A0A8V0ZUU8, ABL1, ABL2, ADORA2A, AKIRIN2, ANK1, ANK2, ANKMY2, APBA3, APOA1, APOA5, APP, AR, ATF6B, ATF7, ATG3, ATP2A2, AXIN1, AXIN2, BACE1, BLZF1,
BRCA1, CAD, CASC3, CAT, CAV1, CBS, CBX1, CBX3, CCDC170, CDH2, CFTR, CNTNAP2, COPS5, COTL1, CRK, CTNNB1, CTNNBL1, DDC, DFFB, DHCR24, DIS3L, DTX3L, DVL1, EGFR, EHHADH,
EIF2AK3, ERN1, ESR1, ESR2, FLCN, FNTA, FNTB, FOXO4, FYN, GMPPA, GSTM2, H2AX, HACD2, HACD3, HACD4, HAND1, HDAC1, HDAC10, HDAC2, HDAC3, HDHD2, HIF1A, HINFP, HLCS, HNRNPUL1,
HSPA2, HSPA5, HSPA8, HSPA9, HSPD1, HYAL2, IL6R, IQCB1, ITGB3, JUN, JUND, KDM1A, KDM4C, KMT2E, LAMB1, LAMP1, LAMP2, LAPTM5, LOC100859467, LOC107050492, LONP2, MAP3K13, MAPK14, MAT2B, MCM10,
MCM2, MCM8, MCM9, MDM2, METTL6, MID1, MID2, MLEC, MMS19, MSH3, MSH6, MSN, MST1R, MYOD1, NCOA6, NDUFAF7, NEDD4, NOP14, NOTCH1, NOTCH2, NOXA1, NR5A1, OGG1, PARK2, PARK7,
PARP1, PARP4, PARP9, PAWR, PCBP2, PCCA, PDCD2, PDGFRB, PEX7, PHF6, PKP3, PLCB1, PLCE1, PLSCR1, PMS1, POLB, PRKCA, PRKCE, PRKCH, PRKDC, PRMT1, PSENEN, PTEN, PTPN1, PUS7,
RAC1, RACK1, RAD51, RAF1, RARA, RASA1, RB1, RBM47, RFC5, RPA2, RPS2, RXRA, RYR2, SARS1, SCARB2, SCNM1, SIRT1, SNW1, SORT1, SPDL1, SQSTM1, SRC, STAT1, STBD1, STC2,
STUB1, SUDS3, SUPT5H, TAF10, TARBP2, TBC1D14, TBP, TFEB, TH, TNKS1BP1, TNKS2, TRAF2, TRIB1, TSPAN15, TSPAN15L, UBE2I, USP22, VAPB, WDR70, WDR76, WWOX, XRCC4, YES1, YWHAB, YWHAE,
YWHAH, ZFHX3, ZNF346, ZNHIT6

GO term: enzyme binding
Binding to an enzyme, a protein with catalytic activity.
Identifier: GO:0019899
Parent terms: is a protein binding
Child terms with annotated genes: protease binding (64); adenylate cyclase binding (4); DEAD/H-box RNA helicase binding (4); kinase binding (435); phosphatase binding (100); thioesterase binding (8); acrosin binding (5); histone acetyltransferase binding (15); glutamate-cysteine ligase catalytic subunit binding (1); lipase binding (8); histone deacetylase binding (73); phospholipase binding (9); small protein activating enzyme binding (3); ubiquitin-like protein ligase binding (187); ubiquitin-like protein conjugating enzyme binding (19); DNA topoisomerase binding (2); nitric-oxide synthase binding (8); GTPase binding (219); ATPase binding (47); RNA polymerase binding (56); DNA polymerase binding (15); histone methyltransferase binding (13)
